# MYBL2

Organism: Homo sapiens
Source: Enrichr library Transcription Factor PPIs
Set type: proteins that physically interact with the named protein or belong to its complex

Genes (48):
AP2B1, BIN2, CCNA1, CCNA2, CCND1, CCNE1, CDC34, CDK1, CDK2, CDK9, CDKN1C, CREBBP, CSNK2A1, CXCR4, E2F1, E2F3, E2F4, EP300, GSK3B, HDAC2, HIPK2, IKZF2, LIN37, LIN52, LIN54,
LIN9, LZTR1, MAP1LC3B, MAPK1, MAPK14, MAPK6, NCOR1, NCOR2, NLK, PARP1, PLA2G4A, RBBP4, RBL1, SKP2, SND1, SUMO2, TFCP2L1, TRIM15, TTF2, UBB, UBE2D4, ZBTB9, ZNF622
